Organism: Homo sapiens
Source: Alliance of Genome Resources disease annotations
Evidence codes: IAGP association of genotype and phenotype

Associated genes (2):
- ABCB6 (ATP binding cassette subfamily B member 6 (LAN blood group)): implicated, IAGP
- SASH1 (SAM and SH3 domain containing 1): implicated, IAGP

Disease: dyschromatosis universalis hereditaria
A pigmentation disease characterized by reticulate hyper- and hypo-pigmentated macules in a generalized distribution.
Identifier: DOID:0060304
Parent terms: is a pigmentation disease; is a Genetic Skin Diseases
